Urinary_bladder (part 6 of 6)
Homo sapiens, Enrichr library Jensen TISSUES

Set type: genes or proteins expressed in a tissue or cell type
Resource: http://tissues.jensenlab.org/

Genes, continued:
UTS2, RCAN3, HAS1, RNF111, SLIT3, KATNB1, SBSPON, PLK4, TOPAZ1, CELSR2, MSX2, ADAMDEC1, INPP1, TGIF1, ORAI1, RASEF, MTRF1, GTF2H1, OXA1L, UPRT, TMEM151B, ZNF787, RHOT2, TMEM9B, DYSF,
H1-8, ELL2, SLC25A18, HEG1, PRSS57, LRRC37A, ZKSCAN4, ALG2, SPARC, MYDGF, JUN, PIK3CA, HGS, SLC25A22, MAPK8, CCRL2, FREM1, MDGA1, EIF3H, HPCA, YLPM1, EFCC1, ASIP, SLC39A9, KIAA1549L,
FAT4, JOSD1, RNF113A, KCNB2, PSMD5, RBM10, HAPSTR1, ADGRL2, BRWD1, ZDHHC4, GCNT4, SPAG9, GALNT6, ADGRL1, ARHGEF17, OR2AK2, PPIP5K1, ANGPT4, KCNC4, PRDX2, MDP1, SIGLEC6, FLACC1, ZFYVE21, PITPNA,
LMF2, PRXL2B, POLR3K, NDE1, GBF1, CEP104, TXN2, PSD3, RAB10, MRPL32, ME1, C4B, IFT22, SAPCD2, RPS23, TRIM49C, IQCN, ANKRD13C, KATNAL1, SCN4B, CEP162, NEK10, LGALS3, TLR6, SMURF1,
JADE3, TYRO3, TAF1, SH3PXD2A, TYW3, RABGAP1, NCOA2, ZNF567, HIPK1, DISP3, LCOR, DMBT1, TGM3, MORC2, GPR141, CLN5, SDHAF4, ATP13A1, HCFC2, HYPK, RETREG3, BPGM, SLC39A7, DUSP12, DIMT1,
GPC3, TPH2, INTS11, SND1, LAMP5, RTL10, KRT32, MADD, BCKDHB, CLDN5, ZNF627, ZBED2, RAP1GAP2, BPIFB6, C11orf65, PRDM11, C2orf66, HCCS, HOXB8, ABCA10, TTN, ZNF804B, GMEB1, LOC101059935, EMC1,
EMX1, LY75-CD302, DDX39B, SPP1, ZZZ3, RAB5A, RPL37, MCTP2, CDK14, MAGEB16, ITPR3, NXN, DHX9, MAP4K3, MAP2, COPS8, CACNB3, SEH1L, INTS9, ATPAF1, TIMM21, TPR, TMX4, ANO8, ATP2A3,
MPV17L, ATRX, POP4, RTN3, EXOC6, MMP26, PRDX5, ITPRIPL2, GARS1, COQ6, SRM, MMP24, NMT1, CCDC91, SLC20A1, SGPP1, SIAH1, TAF5, PHKG2, TATDN3, FAM149A, TGFB1I1, EIF4B, SHF, ECT2,
TRERF1, MYBL2, CDH18, ST3GAL4, HTR3B, C1QTNF7, TFAP2D, ANP32E, RICTOR, C6, C5orf22, GCDH, VPS37B, SAMD3, NDUFAB1, RPL31, VIT, H2AC6, CDC7, TXLNB, CDK20, NAA60, PDK2, JMJD8, RPL35A,
FUOM, SHC1, IRX2, SETX, CR2, CLIC2, UBE2U, TBC1D10B, GAL3ST2, IL1RAPL2, MT2A, IGFBP3, GABRA6, CEP83, HASPIN, C3orf18, LAMA3, DAPK1, TMEM242, VSTM1, UBXN2A, TMEM14A, TRIOBP, MNDA, RELCH,
AMPD3, FRMPD4, HRH4, BLK, VWA5B2, CHCHD3, SIRT4, ENTR1, PDE8B, FCGR2B, MYL9, UBE3C, SKIC8, RGS18, GABRB2, CUX2, PLA2G5, GLB1L3, ARF5, PABIR1, DOCK10, COL25A1, NDUFAF5, TBC1D9B, MIF4GD,
RBM45, ROBO1, SMIM8, SAMD14, ATP1B1, ATP6V0E1, BET1, KAAG1, EMILIN1, LGI3, ABI3BP, UNC13D, EIF2S3, INPP5F, CYB5D1, MED13L, CRBN, PTPN11, MXRA8, UQCR11, NAMPTP1, CABLES1, PLPPR4, CSTA, N4BP2L1,
OSGEP, DNM3, IQCH, PARD3B, L3MBTL3, IFT52, NT5C3A, KLF9, THBS4, LSM1, MRPL52, ZNF708, MAP1LC3B, CEP20, DCHS1, CEP55, TSPOAP1, MCM5, EIF2AK2, DMPK, MARVELD2, PLEKHM1, RHEX, ZNF343, ZNF879,
TEKT4, GLRX5, THBS3, ATXN2, ZNF689, DLEU1, LIPE, CRABP2, IKBKE-AS1, CCDC18, STAG3, MSR1, POTEI, CYB561, ADH1A, LRRN4CL, PCGF2, ZNF335, SLK, SLA2, ABHD11, BPIFC, RRP8, LGALS8, SIRT1,
LIN7C, DCAF5, ABHD16A, ZNF585A, WBP1, GRM3, SLCO1A2, PILRA, DRC7, SP100, FHL5, SLC71A2, STK11, SNX15, RAB28, FBXO45, ZNF674, GPR35, GALK2, PRDX3, DYNLL1, IGLL1, RPP30, ZNF33B, IQGAP2,
KLC3, GC, QNG1, BCAS3, ARID3B, ANKRD30B, ZC2HC1A, TRARG1, TMPRSS2, PMP22, VIRMA, CBL, SLC29A4, UST, IVD, GGCT, CEP350, PTN, TMEM97, BTBD7, VGLL3, C2CD5, TMEM167A, RHBDD2, KRABD4,
FEM1B, ADGRE1, KIFAP3, SERBP1, CGNL1, PUM1, UNC13B, NRROS, PTPRK, FAM86C1P, POLR3G, EREG, PSMD6, MGAT4C, THEM4, LYLDT1, C10orf71, ATF7, PAFAH1B1, UQCRFS1, POU3F4, PRICKLE3, GOPC, OTOR, LYRM1,
ALS2CL, KRT20, C1QTNF2, PTMA, F2R, TPP2, NEURL4, PPP1R14A, PDE11A, S100A4, BRF1, DYNC1I1, DENR, CCDC146, PTCH2, ATP1B4, POU4F3, LSP1, SLC30A7, ICE2, ALDH4A1, DCAF8L1, PPP2R5A, NAMPT, RNPS1,
RABGAP1L, AIM2, SPINK7, KRT25, RABL2B, UMPS, FAM174A, HSPA6, SEMA6C, GNB1L, KIF13B, ASB1, FAM111B, LRRC56, PDE4D, SLC75A1, PRUNE2, PGPEP1, ZNF114, FBXL13, TAF9, TNFRSF10A, RALA, PREX2, METTL18,
SSBP4, CELSR3, TMEM171, PHYKPL, ABCE1, MYOF, MSI1, PCMTD2, TMEM71, C15orf40, RNF25, FAM219B, CWC22, AKIRIN2, MAL, CHD1, C6orf62, PMPCA, THOC3, LPCAT3, SPOPL, CALHM3, OR6P1, BCL2L14, DCDC2C,
CYTH2, ZNF821, LELP1, ALDH1A2, GORASP2, KRT34, CD47, SMPD1, GOSR2, GMCL1, TRIM50, SLC39A5, MARCHF6, GLT8D2, GARRE1, MAP3K10, NPY4R, CSTF1, QSOX2, SLC8A1, AK8, NFIA, RANBP3, PTGER4, CNBP,
BNIP3, OMD, TBCCD1, MATN2, LGALS7, CD302, CCDC138, HUNK, CFAP300, ADORA1, AGRP, NOXA1, MYO1F, SETD3, PLP2, DDX47, ABCB1, TMOD1, DAAM2, HDDC3, AGPAT5, YIPF5, APCDD1, MAPKAPK3, PDZD8,
TMTC3, RBMS2, CASP14, PPP1R36, SFXN2, SPSB3, NEK4, FKBP14, COX10, OLAH, RPS6KC1, VIPR1, CENPP, ETS2, CAMLG, HDIP1, INPP5K, INTS14, RCC1, PPP4R2, TTLL6, ZNF554, FKBP11, GRK6, FETUB,
HSD3B7, PPP3R1, CACNA1B, BRD3, ZNF140, TBCB, MAMSTR, MYO7B, PSPN, VPS28, DUSP5, RPS3, MC4R, NANOS2, NEGR1, EEF1A2, CTF1, DQX1, REP15, OR9K2, Q9P1G6, CATSPERQ, SNX32, UCP1, DCAF12L1,
EFCAB6, PCDHB14, PLEKHG7, TCL1B, MSH5, ZNF516, SAMD8, AZIN1, TBCC, SAMHD1, PSKH1, TBC1D3, AQP11, TCIM, EHD1, RNF148, RCHY1, ZNF514, PRR15, FBXL9P, GAP43, ATP6V0A4, TIMM17B, ACAT1, UPF3A,
IL36R, LMNB1, METTL14, LARP1B, GNG5B, PYGB, PPRC1, CDC42, ZNF441, IFI16, HOMER3, TAC1, PCDHB15, OCA2, ZBTB7B, POSTN, MTMR7, NOMO3, SNAI2, CHPF, SPRR3, BYSL, PGC, WDR33, ASB3,
C1orf162, GEN1, PROB1, CLN3, ME2, TFF3, DTX3, DYNC2LI1, MMP17, NXF5, CCL20, UGCG, ADAMTS19, MAPKBP1, CNBD2, MED12, FAM21D, RUFY2, GPN2, RUFY1, CH25H, FAM156A, REPIN1, UCN, POLR3E,
BEGAIN, IST1, TOGARAM2, PIH1D1, DNAJA3, TULP4, IFT74, RPL30, PSMD2, NUDT16, CAMSAP1, TEX15, MTA2, CA3, ZNF776, POMZP3, GJB1, UBE2D4, PANX1, SPX, INO80, RTN2, LDLRAD3, HGSNAT, SPDYE4,
PPM1E, BFAR, CDR1, NVL, BNC2, HLA-DPB1, PAQR9, CREB3L1, U2AF1L4, BAG3, RAB39B, LINGO2, FBXO16, APOL2, ACSL3, TTLL4, MS4A7, PYHIN1, EVPL, CDH1, LRRC3C, RNF217, FRMPD2, BAIAP2L1, TMCO5A,
SIPA1, PATL2, SAFB, NKAIN1, RPS6, GBP2, KIN, TMTC4, FRAT2, SELENOK, SIRT3, HLA-F, EYA2, TDRD12, RRP1, RAP1GAP, BDKRB2, GOLGA2, PLIN2, RPLP2, GRAMD2B, CD3D, AACS, ZNF410, RANBP10,
SPATA33, MAP1B, CYB5R1, CCDC59, NIPSNAP1, POFUT1, TNFRSF10C, TOR3A, RASGEF1B, IRAK4, KCNJ4, NEMP1, INTS12, LRP11, C1orf56, GIPC3, BORCS5, EIF2D, BCL11A, TMPPE, TLE5, FAM9B, ZNF568, MIR1-1HG, RNF130,
PYGL, NUBP2, SYTL2, CLCA2, RPRD1A, SDE2, ATAD2B, TIAL1, RPIA, FBXL3, MANF, TRIM13, MRPL51, SPIRE2, PSTPIP2, PARM1, LYPD1, PAK1, FIGNL1, SBF2, TGFBRAP1, DAPK2, CEP43, ACTL6B, SOX17,
SEC24B, SH2D1A, GNPTAB, CACNG6, LRRC46, MYO5B, ATOH7, STRA8, UBA2, CD44, ATP1A1, MAOB, CFAP44, CAD, TMEM150C, WDFY4, PROKR1, ZNF616, TMEM116, RAP1A, STX3, RNF14, MINDY1, ACSF3, CCNG2,
ZXDC, DCDC1, ZMYND8, PPARD, SETD4, LINGO1, DEDD, SLC25A53, DSCAML1, TEX261, TLE6, WDR59, SULF2, KCNJ11, UPF1, C1orf185, CCDC174, KDELR1, DRG1, RAB41, ALG9, CHCHD5, RIGI, FBXO41, SMTNL2,
LILRA2, MROH9, ERGIC2, GDE1, POM121C, TRIP13, GPR155, RAB38, MVP, HCN1, GPRASP2, COLEC12, TMEM117, HOXC11, EDA2R, ZNF540, ARID1A, MTHFD2, RRN3, PLXNA3, ORAI3, ARLN, XCL2, OR1S1, ZNF428,
FZD1, TMEM14B, CPD, AQP8, WDR5, TBC1D8B, GPKOW, PTPRM, RUVBL1, E4F1, SH3YL1, CEP15, EEF1AKMT3, GRIN2D, KRT18, GPR137C, CDH9, ADGRG6, ADK, BRAT1, THOC6, DDX60L, PLBD2, SYNGR4, GYG2,
UBN2, KLHL12, NAGPA, IQGAP3, CDK12, RAC3, ZDHHC11, ARSK, SCUBE2, MYOM3, PPFIA1, COX11, SP140, PCGF6, GPR137B, MMP2, ACTR3B, PSMG1, KCNJ1, DNASE1L2, CDK4, PPP1R15B, SEC23IP, LRRC40, TBC1D15,
FAIM, SLC16A13, NLGN1, NCAPD3, TLR2, TDRD10, TMED5, DIRAS1, C7, APOC3, E9PAM4, TOMM20, ELAC2, ATG5, REEP1, ELF1, NR1H3, APMAP, MFGE8, MAN2C1, GPATCH1, SH3GLB2, KIF2B, ADM, MRM3,
SLC1A5, FIRRM, BCCIP, SRARP, SCARB2, MT1E, CAPN7, C6orf89, PITHD1, STK31, PLGLB2, AP1S1, FAM8A1, CFAP20DC, CRIP3, H2BC18, CHTF8, NNMT, TRPC7, ZNF124, GIMAP1, NBEAL2, STXBP1, BMP6, KRT8,
CLTA, KLF16, GHDC, MRPS23, RASA2, LOC285095, COMMD7, SPANXC, SLC2A2, GTSF1, SPATA18, CRY1, JAKMIP2, EMC4, ITGB1BP2, ISL1, GNB4, ZNF624, TSPAN13, GPRIN3, PLSCR1, MEST, GRM4, PAXBP1, CHMP3,
GIPR, MSL1, GBA2, BMI1, XPO7, TSFM, SRF, SF3B3, CDC42EP4, BCR, TMCC2, WDR82, TACR2, GHR, ZSCAN21, KNOP1, GPN1, PIBF1, CERS5, BIRC6, ISCA1, CSF1R, CLCC1, PLEKHH3, FFAR4,
ZC3H15, H2BC7, POTEG, C2, CTAGE4, TUBA1B, OAZ1, CTPS2, ZBTB33, FAM186A, NCOA3, SULT1C2, ATP1B2, MAPK7, RNPC3, SORCS3, FSAF1, DDX46, TRIM24, RBM5, MYH13, PCCB, SLC5A2, R3HDM4, TMEM78,
FZD8, WT1, GLG1, ZSCAN1, JUNB, MUS81, CCDC120, MORC4, STAM2, Q86VG7, FGA, ANKRD17, EEIG1, LUC7L2, TTC7B, SPATA6, UBAP1, ETS1, CSF1, ZYG11B, HPF1, SLC26A6, C10orf95, RAMP2, MUL1,
CPTP, SPHK2, C3AR1, ATP5MG, CABYR, RING1, MAP9, SHISA7, EID2, MED24, TMED6, KRT9, FAM81A, FOXA1, CSGALNACT1, GPD1L, GUCA1B, MNS1, CYP2W1, EEF1B2, I3L0H9, AOPEP, SDK2, ATP10A, POLR1A,
DPYSL4, SLC24A3, SELENOT, RRP7A, CCDC127, PBXIP1, UBALD2, ATP2B4, YIPF2, TMEM273, H4C4, NUBP1, SH3BP4, PDPR, TRIM35, H3C14, ANXA8L1, COL16A1, MAP3K5, ASRGL1, ADRA1A, H2BC26, TRIM58, NEK2, RBIS,
STRA13, MLH3, POU6F2, RAB9B, ARHGEF40, STAP2, CDK8, FGFBP2, NUB1, TMEM121, PTX3, ANGPTL2, DNAJB12, ZBTB6, ZNF566, CNPY2, ESRP1, CD209, SYTL4, WAC, EIF5A2, SUPT5H, TAPBPL, CADPS, NYAP1,
APCDD1L, FOXG1, FLII, ZNF16, TMEM217, TALDO1, PIAS1, NELFA, BCL11B, CLIC5, DKFZP667F0711, CYFIP1, PLEKHF2, PELP1, SGSM3, APLF, PDE4B, KLHL1, SHISAL1, FLYWCH1, PDIK1L, PPP1R3B, ZMYND19, PABPC3, UBAC2,
MARCHF5, ABCA5, ZNF431, NXF3, TADA2B, ZNF709, ZNG1B, STK17A, TRIM55, CEP68, GLUD1, TMEM68, GAA, SACM1L, H2AC17, RFK, PREP, NUP43, NCF1, SUV39H2, FAM209A, GTF2E1, FMR1NB, TMEM198, EFR3A,
TMEM150A, RAB40B, BTF3L4, FERMT3, RNASEH2A, DDX43, SFXN3, ZNF692, TRAPPC2L, ELP2, VDAC1, HNF4G, HDAC6, BCS1L, PXDC1, HBD, ADCK5, PSMD7, CCM2, TBXAS1, ZNF416, ZNF487, RPL28, CHST15, SGTA,
ECM1, MAP3K2, CTAGE1, NPC1, GPR183, BCKDHA, FAHD1, ASIC1, FCHSD2, GAB1, BCL2A1, GJA9, RELN, FBXL4, KLRB1, NET1, PDLIM5, HEATR5A, TRIM16, OR5L2, FAH, PEPD, SAMD1, SUFU, CLPTM1,
DCAF11, PLEKHA2, TTLL8, FOLR3, DYNLRB1, NLGN4Y, HMGCL, DYNLT2B, RPL24, COMMD1, WDR38, STING1, FNDC1, SAMD12, PTRH1, SAR1A, CPEB2, FBXO3, NSL1, LMTK2, ABRAXAS2, SPIN3, HKDC1, FBXW12, SPATA7,
CTSF, ZRANB1, ATOSA, PITPNB, UBE2V1, PRSS48, JCAD, C16orf86, ANKRD28, CNIH3, DNAJB11, HOXA4, PTCD1, SAA2, HLA-G, GCC1, MAPDA, FMO2, NUP37, CMTM6, UBXN6, RMND5B, TXLNA, NUP50, FANCD2,
IL5, MEGF6, N4BP1, TMEM123, C6orf58, INPP5D, FNIP1, TMCO6, ALKAL2, CLDN18, MTG1, ATAD3B, GSTA1, KRT19, H2AX, C1ORF134, TARDBP, CALY, MYC, HS6ST2, HIPK3, AK4, NPVF, TTC16, RTEL1-TNFRSF6B,
RHOD, NFATC4, HSD11B1L, ABHD14A-ACY1, RNF144B, SYTL3, CASTOR2, STX19, OSCAR, KLK13, SLC38A2, DBP, RLIG1, WNT8B, PCDH11X, RBM39, SMURF2, AZGP1, VIP, MTCP1, TSC22D4, PSPH, MEN1, PNP, ORC1,
SEZ6L2, RNF168, BAG6, WSCD1, NEK1, KRTCAP2, DBN1, GPATCH4, EDC4, LCN8, REDIC1, XRCC6, CENPM, CYP2B6, RFPL3S, TAMM41, KRT37, TBC1D14, S1PR1, TMEM248, KCNK16, MXRA7, CNOT2, ABCB8, NDUFAF6,
HMGN3, CAPN8, GPR3, MYF5, PLCD1, KCNMB1, FXR1, CSRNP2, CORO1A, VPS37A, SERPINA3, GTF2A2, CERCAM, ETNK2, RAB11A, THAP4, CMIP, UTP11, EPYC, RPE65, KCND2, CBLL1, GPIHBP1, SEC14L1, RO60,
SIM2, ZNF396, MEIOSIN, MYSM1, ANAPC5, SPOCD1, DGKD, HAPLN4, H1-0, JAGN1, TBL1Y, EVI2B, GFPT2, P3H4, TOGARAM1, RBM28, CEP170B, STX11, CDC40, OR4X2, DDAH2, OXER1, LRATD1, DCAF17, PCBD2,
CCL14, CDC37, RIMBP3, PPARGC1A, BCO2, SLAMF7, DLG1, SLC39A11, URM1, ATAD3C, ADAM33, ST3GAL6, PIGO, CD7, MBNL1, BTN2A2, MMRN1, EFL1, COBL, ZNF677, PRR33, CCDC110, METTL27, NFATC1, DDTL,
H2BC9, PFN2, KIFC2, GNRH2, SMPD4, COA7, SPIN2B, MAPK10, MSRA, CLCA4, PRKD1, TNRC6B, KIF3A, ZNF620, AGL, VAMP7, DPM3, SPOCK1, PCNX4, TRMT10A, TRIP10, NKX2-2, CHN2, COPRS, SLC35D3,
FAM177B, PCED1A, ZNF519, MAPK1IP1L, WDR5B, TMEM128, CABP1, ZNF613, PSPC1, IGBP1, KPNA4, KIFBP, RABGGTA, RPL13A, ZNF490, CAND2, CD40, LIMK2, FAM13A, LRRC23, A2ML1, BAALC, NTAN1, FKBP15, CPNE4,
LRRC45, MRPS25, RUNX1T1, PAGE2, GDPD1, PTCHD4, PTPRN, RCE1, SLCO3A1, FAM111A, PREX1, FANCE, FIS1, ASB7, BMPR2, SPIC, UHRF2, RBP4, USP32, IFT140, ZC3H11D, FCHO1, ZNF449, HABP2, FBN3,
SNRPA1, FCHO2, COX4I1, ZMYM4, SLC9A1, ZFHX4, GPR143, LOC400891, SMG8, YPEL2, CFAP157, KLF5, ZNF430, SCN3B, TBC1D23, SSH2, TMEM220, SCARF2, SPIN1, EPB41L4A, EOGT, ZNF600, GATAD2A, STEAP1B, PPP1R35,
PLN, BDNF, MXD3, NPC2, JAM3, OBSCN-AS1, SUCO, SLC8B1, ACSF2, PRKN, MAG, GUCY1A2, PLCL1, RFX5, EPS15, ERN2, FCN3, SLC22A23, LGALS7B, MORC3, ROPN1, LDAF1, SAMD5, LOC728763, C16orf89,
CCT7, GSK3B, DNAJB14, ZNF575, C8orf82, NOSTRIN, FMC1, KIAA1586, YK019, P2RX7, ABCC6, PIGR, RBM24, PCED1B, CTBP1, FAM194C, VARS1, LSG1, PJA1, HTATSF1, CRKL, PDP2, COL27A1, CEP126, EXOC4,
KRTAP27-1, MMEL1, ANO9, ENPP6, RBM14, PHACTR4, AP2B1, CLXN, PPP2R2D, NIPAL1, ATF6, DPYD, POFUT3, USP3, TIMM10, AARD, ADORA2A, GADD45B, BLCAP, ADAMTS14, C11orf86, UBE2L6, ACAD10, LYPD3, S100A2,
LYNX1, INTS2, IRAK3, IL18R1, PDHA2, PET100, PIP5K1C, MET, H1-3, SELP, ITGB7, RTF1, ZNF862, SAP130, FAS, ZNF320, CIB3, GDPGP1, DEFB107B, EPOR, PRICKLE2, CDK5RAP1, SLC25A27, ARPC1A, NFE2L1,
TMEM14C, TRADD, AVIL, RIMBP2, SNX24, CPSF4, CACNA1E, EFNB2, RNASEK, GPBAR1, IRS4, FXYD6, NSUN5, TMEM69, ARID2, ATAD3A, MTRR, ZC3H6, NCOA4, LDB3, PARD6A, SYT10, SERPINA1, ADCK1, USH1G,
IKBKG, SMC1A, LDB2, BRI3BP, GATA4, ANAPC16, ACOT2, LRRC37A2, TAF7, COA4, CCM2L, DAB2IP, PCSK1, MKNK1, DSCR8, NME8, UBE2D3, C8orf48, AKAP19, CBX2, SLU7, F5H7K9, RAB25, ZNF496, PLA2G2A,
YAE1, NANOS1, COLEC10, CCT8L2, CENPF, ZNF658, XIAP, ZNF512, SLC30A6, FBXL2, VSIG4, LRRC55, PPP1R3F, PSMB1, ZNF71, INSM2, NCKAP1, UTS2B, Q6ZRL6, FGD1, LONP1, EXOSC1, RAB3D, ACTL8, USP48,
HCST, ZNF321P, CCKBR, DNAJC25-GNG10, FOXF2, MAP3K7CL, SRP14, VEZT, KBTBD2, RARG, ISG20, F11R, DIS3, CIBAR1, ZNF28, ANGPTL5, AIG1, MS4A1, PDE4A, TXNDC5, THAP3, FAM174B, TUBA8, RNASEH1, CDH13,
FRS3, ORC5, IGFBP6, CYB561D1, RPL7, GLRX3, THOC1, ADD1, CEBPZOS, HDAC5, RALB, SH3GL2, WDR31, DUSP18, LAPTM5, OSMR, SLC33A2, HOXA3, ELMO3, SNX7, MCOLN2, TMEM167B, POMK, IGSF11, NCAPG,
YTHDF2, ABHD12B, FYCO1, RTCB, TCAF2, METTL8, PRKCG, DHX37, ACBD5, ZNRF2, ZNF781, TP53, DNAJC14, ARHGAP22, ALG5, GAS1, SACK1H, ATP6V0A1, SOX13, ITGB8, TSPAN9, MPC2, FCRL6, LRRC14B, ZFAND5,
ITGB3BP, LACC1, C19orf18, CDH17, C1QTNF4, ZNF660, CAPN6, PSAPL1, TMED4, CARNMT1, ACTB, SLC6A13, MITD1, SMC4, VEPH1, TMEM87A, PRIMPOL, TJP1, B4GALT6, ZNF138, DEK, PKP4, P4HA2, PIGK, LRRC53,
HECW2, PTGS1, ECHDC2, AKT1S1, FBXW5, ADAMTS1, ARHGEF6, SLC39A8, RHNO1, ARHGAP33, PCP4, DCDC2, CASC3, FBL, FIZ1, ST13, MYRIP, LAG3, GRINA, GMPPA, ATP2A1, ZBTB34, UNC119, SETD1A, PPIB,
ANKZF1, MOGAT3, TTL, ZBTB45, SIGLEC15, TSC1, GABBR2, SLC22A5, SERPINB3, USP2, PPIL3, GARIN5A, ZNF304, GBA1, FAM234A, ATP6V0C, ASXL3, EHD3, LEFTY1, ZNF462, DLG5, GNAS, ORC6, INTS5, TESC,
CEP250, CHGB, DNAH10, SNX11, PNRC1, FAM199X, RABIF, CDCA4, SF3A3, SLC16A9, FKBP7, CD5L, HNRNPM, HOXD12, C16orf78, ANKRD34A, EFNA1, CRACDL, TMEM134, ZFP69B, CEP164, MICU1, GPCPD1, BMAL1, ERVFRD-1,
RSL24D1, HADHB, CSMD3, TEX26, RHOBTB2, CBX1, LTV1, SRMS, RNF24, HEBP1, HMGA2, FRA10AC1, METTL9, ADGRG3, CHRNA3, KHSRP, ZGLP1, ABCB5, ZNF34, ZFP90, TP53I3, AGAP6, HNRNPH1, SLC4A4, AHDC1,
CAV1, NT5C, RSAD2, UBALD1, ARL14, CHL1, DPF2, OGG1, LRRIQ4, TRIM5, Q6ZRK0, CSDC2, SLC35F5, G5E958, KHDC4, LAMB3, HRG, HNRNPH2, MSTO1, TBC1D25, LTA4H, HADH, MALSU1, ADAM12, CSNK1D,
CCDC157, COL19A1, TEX14, FOXO1, KCMF1, HSCB, STARD7, VSIG8, ARHGAP11A, SGIP1, RGS11, XRN1, TTC5, SLC38A6, KAZALD1, STEEP1, CSNK1A1, USHBP1, B4GALT3, GNB5, TLR3, EFEMP2, XG, FBLN5, FRMD1,
61E3, GSTM3, AP1B1, NDUFB5, NFIB, CRX, PAX5, YAF2, TMEM268, CCDC88A, THOC5, COG8, CBY1, PARP6, SYNRG, GDF6, RPL36A, KHK, MRPL20, ERP44, NFE2L2, SCG2, MCRS1, ERCC6L, POT1,
THY1, SVIL, MPG, NME4, ZNRF3, NAA80, CITED2, GRXCR1, ASF1B, FN3K, DNM1L, IL2RA, ART5, MAGED2, FUT4, ARL15, PPP1R14D, NBPF6, ZNF576, TMEM131, EIF2A, PSEN1, MMP7, CETN2, SYDE1,
RCOR2, FMNL1, UBAP2, TNFSF10, LIN52, OBSCN, C18orf54, SELENOI, FBN1, RPGR, KLRK1, MAFF, ARPC2, CFAP61, CPA2, RDH16, FLJ22184, SURF6, EXO1, UTP4, CMTM3, SIGLEC1, CCDC32, AARS1, P3H1,
PCDH19, TENT4A, CCDC144NL, HTRA3, SLC35D4, ZNF644, PWWP2A, TFDP2, CACNA1H, RHOF, UPP1, GLYATL3, GPR15LG, RIC3, SLC22A4, FAR1, RAP2B, CBFA2T2, CD52, HLF, RALBP1, GALNT14, ZNF891, STX5, KCNN2,
TMEM165, PPP2R1B, LRAT, SLC7A6OS, COL6A1, CYP4F3, ENTPD7, NAA20, ZRANB2, MAP7D1, RPS6KB1, BTBD1, PINK1, HERPUD1, PROC, BTN1A1, NGFR, PRPH2, RNF180, RTTN, RADX, SYMPK, MT3, BUB1B, ABCB4,
ITPK1, MTX2, SPAG17, DUSP8, SAMM50, HM13, PCDH10, AP1S2, MYO16, FYRD1, RBM4B, SLITRK6, LMCD1, ZNF461, ATP13A5, SLC36A1, ZNF682, NPM1, FA2H, MEFV, HIF1A, GALNT8, PSMB11, RGS14, TRIM37,
CD93, KDM5A, FADS6, CDH20, TRMT5, JMY, RAB11FIP3, MED21, LAS1L, NRP2, GGA2, ASB8, DPCD, VPS26B, FASTKD1, RPL7L1, MTIF3, ZNF44, OGFOD2, HBA2, SERPINE1, SNX20, TOMM7, TASP1, ICA1L,
LRRC49, YPEL4, MAPK9, SLC25A46, SCPEP1, NXPH2, GPX6, DKC1, ATXN2L, EPS8L3, MZB1, TSR1, SF3A1, AGAP4, NASP, MYPOP, CNTRL, DACT3, UGT1A7, ZNF69, CHIA, B9A019, PSAP, TMEM65, ARHGEF7,
TM4SF1, LDLRAD4, SHPK, NOPCHAP1, PLEKHA3, ARHGAP11B, MICAL3, ACADS, UPK1B, PAPSS1, ADGRG1, APBA3, DUSP11, PREB, CARINH, ALG14, ZSCAN5C, ZNF177, THRAP3, HDAC9, FAM241B, LPIN3, ZFAT, UBXN7, ZNF281,
KCNK15, GJD4, NUP62CL, EMSY, ANKRD49, POC1A, TPST2, MBOAT7, BRD9, ZNF473, SPPL2A, AMY1C, RPS25, DAGLA, BCORL1, SUGT1, PLEKHM3, XKR9, YBEY, HTR7, MRPS11, SLX1B, GBGT1, IL17RE, BGN,
DDX28, TTC39B, NWD1, HAUS6, SH2B3, ANXA8, CNTN4, LY96, ASIC4, RNPEP, EXOC3L2, ZNF683, ZC3H7A, RRP12, FBP1, RDH10, NPY1R, PGBD2, GM2A, FAM161A, B1B108, ARL5B, RUBCN, FKBP1B, DIRAS2,
FANK1, FTH1, ARMCX4, TRAPPC6B, EIF3J, ATG14, BROX, CC2D1B, IL23R, KCNJ15, ZNF70, VPS37C, BBS4, MYBBP1A, PIERCE1, EIF4G2, IQCC, ECRG4, B1H0U8, NIP7, HIP1R, ATP6V1C2, TRMU, BMPER, TRIM41,
FAM187B, C2orf68, GRM8, EEPD1, GPR84, LEUTX, SLC22A14, CPSF2, SLFN14, ETNK1, RBMXL3, LSMEM2, RNASE2, TRIM54, NT5C3B, JAKMIP3, UGT8, ARB2A, P2RX3, SEPTIN8, NAA16, ARHGAP28, ARMCX5, TSPAN3, TMEM178A,
AGO3, IL40, PPIL6, HTR5A, LDHB, LINC02694, SERINC3, CD300A, RPS10, BACE1, NAA40, ITFG1, STARD4, SUMO1, GALR2, SHROOM1, ZDHHC5, SLC1A3, CAMTA1, SAFB2, EYA1, MAN1A1, TMC1, ANXA10, BFSP2,
UBE2V2, ZNF623, VWA1, TARBP1, GAD2, GTF2F2, TIMM22, MMS19, BNIP5, MAGEA8, USP45, LYPLAL1, TP53RK, PLEKHG6, RCBTB2, BTNL9, PIF1, ABCA13, PNPLA6, JPT1, SNAPC1, PMEPA1, ALK, NIPBL, ZBTB49,
MED30, TMEM101, IMP4, ASAH2B, MINAR1, ROCK2, PROSER3, MORN5, GPC1, AMZ1, POLR3B, UBLCP1, TECR, TTC38, DYNC2I2, SYTL1, CTSG, CAPSL, CDA, GDI2, COG4, RBM15B, SCP2D1, METAP1D, SUPT4H1,
TDP1, HEXD, TBL1X, RAB37, FNDC3B, PPP1R1C, TUBB2A, ROR1, ST8SIA6, CAVIN1, NR2F1, SDCBP2, RSL1D1, G0S2, PPIG, DNHD1, NOP16, USF1, NCF2, MT1H, EMB, HMGA1, PKN2, MUCL1, NECTIN2,
MYBPC2, USP44, RPL9, POLR1D, TRMT9B, ATP2C2, AAAS, CPNE8, RTKN, TAF1A, ERI2, PLG, PNRC2, YP021, CYSTM1, HBE1, GOLGA3, MED28, RAI1, LAMTOR5, TPCN1, PPAT, RNH1, SLC2A7, ARHGAP1,
ANKRD26, PEX19, SACS, PADI2, APLP1, NLGN4X, OTOL1, VCL, ARMCX6, SNX12, WFS1, FGFRL1, TSLIG1, UTRN, ZNF860, RBFOX1, HPSE2, WNK2, KLHDC1, EIF5, PRSS50, SLAMF1, MOB1A, MKRN3, ELAVL1,
AIMP2, MAGEB5, KDM8, ZFPM2, GLRB, MAF1, SRSF11, LRRC57, ABCA12, PARS2, CCDC144A, NDUFS8, GRIA2, CCDC24, WDR35, GTF3C4, UFM1, DCUN1D2, MX1, PAX6, CDC42EP1, FARSA, CIPC, HOXA7, THSD4,
AK5, GGNBP2, PXMP2, PLB1, MAML1, PIGC, Q5VXX5, PPP2CB, ZNF384, CAMSAP2, FUBP3, SLCO5A1, NLRX1, FOXRED1, LDHD, CERS3, SVEP1, ZKSCAN2, RARS2, ANGPT2, ILDR2, ZNF646, ABCB7, CASP1, MROH2B,
ALOXE3, CPA5, UQCC5, LGR4, PLEKHA5, A4D1Z2, SREK1IP1, SHMT1, JADE2, NLRC5, TSPAN12, GATA3, BMX, FRS2, STK16, RCAN1, KDM3B, ANKRD12, SETD1B, MTFR1L, KLHL21, ARFGAP3, MED29, CAPN10, MYLK2,
TULP2, ELOVL6, PNPLA2, FEZ1, TMEM200C, L1CAM, BRF2, PRDX4, NUP188, EGR2, CDC16, ZHX2, ENDOD1, DOK1, FAM3A, LETM2, HHAT, CEACAM16, BCAR1, IFIT3, CCSER2, RASL11B, ZBTB7A, C8orf33, FBXW7,
SMDT1, ADAM9, PKD2L2, LSAMP, EIF3D, PITPNM2, SSTR2, TRMT1, LRP1, LOXL2, ADGRG4, SPPL3, CCKAR, GGT5, TXN, MMP21, OR51E1, DCAF8, ZNF18, SLC33A1, LRRC10B, DTHD1, OTC, ZZEF1, AGGF1,
GPR18, RNF208, SMARCA2, UBE2Q2, GRID2, TRAIP, GSTK1, CDADC1, STAP1, LOC100132247
